GO term: prostaglandin receptor activity
Species: Canis lupus familiaris
Database: Gene Ontology annotations
Description: Combining with a prostaglandin (PG) to initiate a change in cell activity.
Identifier: GO:0004955
Parent terms: is a prostanoid receptor activity
Child terms with annotated genes: prostaglandin J receptor activity (1); prostaglandin D receptor activity (2); prostaglandin E receptor activity (4); prostaglandin F receptor activity (2); prostacyclin receptor activity (1)
Aspect: molecular function
Evidence codes: IEA electronic annotation

Genes annotated directly (3):
- PTGER1 (prostaglandin E receptor 1): enables, IEA
- PTGER3 (prostaglandin E receptor 3): enables, IEA
- PTGER4 (prostaglandin E receptor 4): enables, IEA

Further genes annotated to more specific terms (5):
PTGDR, PTGDR2, PTGER2, PTGFR, PTGIR
